Organism: Xenopus tropicalis
Source: Alliance of Genome Resources disease annotations
Evidence codes: IEA electronic annotation

Associated genes (1):
- rai1 (retinoic acid induced 1): implicated via orthology, IEA based on Rai1 (Mmu)

Disease: Potocki-Lupski syndrome
A chromosomal duplication syndrome characterized by hypotonia, failure to thrive, mental retardation, pervasive developmental disorders and congenital anomalies that has material basis in contiguous gene syndrome caused by duplication of chromosome 17p11.2.
Identifier: DOID:0060853
Synonyms: 17p11.2 microduplication syndrome; chromosome 17p11.2 duplication syndrome; chromosome 17, trisomy 17p11 2; duplication 17p11.2 syndrome; duplication 17p11 2; Potocki-Lupski syndrome (dup(17)(p11.2p11.2))
Parent terms: is a Trisomy; is a Multiple Abnormalities
